microRNA set: mir-493
Organism: Rattus norvegicus
Source: miEAA, miRBase Family precursor

microRNAs (1):
rno-mir-493
